Organism: Homo sapiens
Source: Harmonizome dataset GeneRIF Biological Term Annotations
Set type: biological term
Association: gene-biological term associations from literature-supported statements describing functions of genes
Measurement: association by literature curation

Genes (2):
HMGCR C5

Set: cerivastatin
(3R,5S)-3,5-dihydroxyhept-6-enoic acid in which the (7E)-hydrogen is substituted by a 4-(4-fluorophenyl)-2,6-diisopropyl-5-(methoxymethyl)pyridin-3-yl group. Formerly used (as its sodium salt) to lower cholesterol and prevent cardiovascular disease, it was withdrawn from the market worldwide in 2001 following reports of a severe form of muscle toxicity. (Chemical Entities of Biological Interest Ontology, CHEBI_3558)
